DSG1 (Homo sapiens): relations recorded in curated interaction databases

DSG1 interacts with ACE2 (BioGRID) [PMID 36057605]; AIMP2 (BioGRID) [PMID 35546148]; AKT1 (IntAct/BioGRID) [PMID 31980649]; ANXA2 (BioGRID) [PMID 24981860]; ARAF (IntAct/BioGRID) [PMID 31980649]; ARG1 (BioGRID) [PMID 24981860]; ARHGEF40 (IntAct/BioGRID) [PMID 32203420]; ARMC12 (BioGRID) [PMID 30026490]; ATXN3 (BioGRID) [PMID 30455355]; BGLT3 (BioGRID) [PMID 32347575]; BIRC3 (BioGRID) [PMID 30948266]; BLK (IntAct/BioGRID) [PMID 31980649]; BLMH (BioGRID) [PMID 24981860]; BTRC (BioGRID) [PMID 36199071, 37689310]; CAMK2A (IntAct/BioGRID) [PMID 31980649]; CASP14 (BioGRID) [PMID 24981860]; CCAT1 (BioGRID) [PMID 34431227]; CCDC51 (IntAct/BioGRID) [PMID 28514442, 33961781]; CCDC8 (BioGRID) [PMID 24711643]; CCNF (BioGRID) [PMID 33729478, 36114006]; CCP110 (IntAct) [PMID 35709258]; CD274 (BioGRID) [PMID 32941674]; CD81 (IntAct) [PMID 26212323]; CD9 (IntAct) [PMID 26686862]; CDC42 (BioGRID) [PMID 31478661].
DSG1 interacts with CDC73 (BioGRID) [PMID 27462432]; CDK2 (BioGRID) [PMID 21319273]; CDK4 (BioGRID) [PMID 35271311]; CEP76 (BioGRID) [PMID 23443559]; CFAP298 (IntAct/BioGRID) [PMID 28514442, 33961781]; CFTR (IntAct) [PMID 22038833, 36012204]; CHD3 (BioGRID) [PMID 28977666]; CHD4 (BioGRID) [PMID 28977666]; COP1 (BioGRID) [PMID 37689310]; COPS5 (IntAct/BioGRID) [PMID 21145461]; COQ2 (IntAct/BioGRID) [PMID 29128334]; CSTA (BioGRID) [PMID 24981860]; CTBP1 (IntAct) [PMID 31041561]; CUL2 (IntAct/BioGRID) [PMID 21145461]; CYLD (BioGRID) [PMID 27591049]; CYTOR (BioGRID) [PMID 33282727]; DCAF10 (BioGRID) [PMID 37689310]; DCAF12 (BioGRID) [PMID 37689310]; DCAF13 (BioGRID) [PMID 37689310]; DCAF4 (BioGRID) [PMID 37689310]; DCAF6 (BioGRID) [PMID 37689310]; DCAF7 (BioGRID) [PMID 37689310]; DCD (BioGRID) [PMID 24981860]; DDA1 (BioGRID) [PMID 37689310]; DDX24 (BioGRID) [PMID 35864588].
DSG1 interacts with DDX39B (BioGRID) [PMID 32989256]; DDX3X (BioGRID) [PMID 34445801]; DET1 (BioGRID) [PMID 37689310]; DOCK8 (BioGRID) [PMID 32203420]; DSC1 (IntAct/BioGRID) [PMID 9606214, 19136012, 24981860]; DSC2 (BioGRID/HPRD) [PMID 9443898]; DSP (IntAct/BioGRID) [PMID 19136012, 24981860]; EFTUD2 (BioGRID) [PMID 28515276]; ERCC8 (BioGRID) [PMID 37689310]; ESR1 (IntAct/BioGRID) [PMID 21182205, 33731348]; EZH2 (BioGRID) [PMID 36517590]; FABP5 (BioGRID) [PMID 24981860]; FANCD2 (BioGRID) [PMID 31180492]; FBXO6 (BioGRID) [PMID 32409323]; FHIP2A (IntAct) [PMID 34882091]; FLG (BioGRID) [PMID 24981860]; FLG2 (BioGRID) [PMID 24981860]; FNDC3A (BioGRID) [PMID 32963011]; GAB1 (IntAct/BioGRID) [PMID 31980649]; GAB2 (IntAct/BioGRID) [PMID 31980649]; GABARAPL1 (IntAct) [PMID 20562859]; GABARAPL2 (IntAct) [PMID 20562859]; GH1 (IntAct) [PMID 17353931]; GOT1 (BioGRID) [PMID 33961781]; H2BC21 (IntAct/BioGRID) [PMID 30021884].
DSG1 interacts with H2BC9 (IntAct/BioGRID) [PMID 30021884]; HIRA (BioGRID) [PMID 27217568]; HNRNPA1 (BioGRID) [PMID 25324306]; HRNR (BioGRID) [PMID 24981860]; HSF1 (BioGRID) [PMID 36339263]; HSPA1A (BioGRID) [PMID 32687490]; HSPA1B (BioGRID) [PMID 32687490]; HSPA7 (BioGRID) [PMID 32687490]; HSPA8 (BioGRID) [PMID 32687490]; HULC (BioGRID) [PMID 32572027]; ING1 (HPRD) [PMID 15140227]; IQCB1 (IntAct/BioGRID) [PMID 21565611]; IQGAP1 (IntAct/BioGRID) [PMID 26496610]; JUP (IntAct/BioGRID/HPRD) [PMID 7738346, 9606214, 19136012, 24981860]; KHDRBS2 (BioGRID) [PMID 17643375]; KIF14 (BioGRID) [PMID 31586073]; KIF23 (BioGRID) [PMID 31586073]; KISS1R (IntAct) [PMID 18772143]; KLK5 (HPRD) [PMID 15140227]; KPLCE (BioGRID) [PMID 24981860]; KPRP (BioGRID) [PMID 24981860]; KRT17 (BioGRID) [PMID 29859926]; LARP7 (BioGRID) [PMID 26725010, 29845934]; LATS1 (BioGRID) [PMID 35941108]; LRRK2 (IntAct) [PMID 31046837].
DSG1 interacts with LYN (IntAct/BioGRID) [PMID 31980649]; MAGEA3 (BioGRID) [PMID 31267705]; MAP1LC3B (IntAct) [PMID 20562859]; MAP2K2 (IntAct/BioGRID) [PMID 31980649]; MAPK7 (IntAct/BioGRID) [PMID 23602568]; MAPT (IntAct) [PMID 35063084]; MBD5 (BioGRID) [PMID 36180891]; MCM2 (BioGRID) [PMID 25963833]; MCM5 (BioGRID) [PMID 25963833]; METTL14 (IntAct/BioGRID) [PMID 29507755]; METTL3 (IntAct/BioGRID) [PMID 29507755]; MYC (BioGRID) [PMID 29467282, 35013218, 36424410]; MYCN (BioGRID) [PMID 35013218]; NAA40 (BioGRID) [PMID 33916271]; NCK1 (IntAct/BioGRID) [PMID 31980649]; NEK2 (BioGRID) [PMID 29863498]; NME1 (IntAct/BioGRID) [PMID 31980649]; NTRK1 (BioGRID) [PMID 25921289]; NUP43 (BioGRID) [PMID 37689310]; ODF2 (IntAct) [PMID 35709258]; OR2A4 (BioGRID) [PMID 33961781]; OTUD4 (IntAct/BioGRID) [PMID 19615732]; PARP1 (BioGRID) [PMID 35013556]; PEBP1 (IntAct/BioGRID) [PMID 31980649]; PI4KA (IntAct/BioGRID) [PMID 28514442].
DSG1 interacts with PI4KAP1 (BioGRID) [PMID 33961781]; PINK1 (BioGRID) [PMID 31300519]; PKP1 (IntAct/BioGRID/HPRD) [PMID 9606214, 19136012, 24981860]; PKP2 (BioGRID/HPRD) [PMID 11790773]; PKP3 (BIND/BioGRID/HPRD) [PMID 12707304]; PLEKHG4B (BioGRID) [PMID 32203420]; PLK1 (IntAct/BioGRID) [PMID 26496610]; PMVK (BioGRID) [PMID 35271311]; POC1B (BioGRID) [PMID 37689310]; POLR2L (BioGRID) [PMID 33961781]; PPP2R2A (BioGRID) [PMID 19156129]; PPP2R2B (IntAct) [PMID 19156129]; PRDM14 (BioGRID) [PMID 29178343]; PRKN (BioGRID) [PMID 32929329]; PRMT1 (BioGRID) [PMID 34728620]; PRPF8 (BioGRID) [PMID 28515276]; PRSS16 (BioGRID) [PMID 33961781]; PTEN (BioGRID) [PMID 32249768]; RAD51 (IntAct/BioGRID) [PMID 24981860]; RAF1 (IntAct/BioGRID) [PMID 31980649, 36244648]; RALBP1 (IntAct/BioGRID) [PMID 31980649]; RANBP9 (BioGRID) [PMID 34383978]; RBBP4 (BioGRID) [PMID 37689310]; RND1 (BioGRID) [PMID 31871319]; RNF113A (BioGRID) [PMID 35819319].
DSG1 interacts with RNF4 (BioGRID) [PMID 29180619]; RNF8 (BioGRID) [PMID 35831895]; RUVBL1 (IntAct) [PMID 17353931]; S100A14 (BioGRID) [PMID 24981860]; SAMD1 (IntAct/BioGRID) [PMID 26496610]; SERPINB12 (BioGRID) [PMID 24981860]; SNRNP40 (BioGRID) [PMID 37689310]; SOAT1 (IntAct/BioGRID) [PMID 29128334]; SSB (BioGRID) [PMID 35271311]; STAU1 (BioGRID) [PMID 36232890]; STK38L (BioGRID) [PMID 24981860]; STX17 (BioGRID) [PMID 33961781]; SYDE1 (IntAct/BioGRID) [PMID 32203420]; SYDE2 (BioGRID) [PMID 32203420]; TAGLN (IntAct) [PMID 32774160]; TBC1D22B (IntAct/BioGRID) [PMID 28514442, 33961781]; TGM3 (BioGRID) [PMID 24981860]; TP53 (BioGRID) [PMID 32807901]; TRIM24 (BioGRID) [PMID 35803934]; TRIM25 (BioGRID) [PMID 29117863]; TRIM37 (BioGRID) [PMID 32908313]; TRIM67 (BioGRID) [PMID 36215168]; TUBG1 (BioGRID) [PMID 23443559]; UBXN1 (BioGRID) [PMID 26389662]; UCHL1 (BioGRID) [PMID 32120844].
DSG1 interacts with USP1 (IntAct/BioGRID) [PMID 19615732]; USP53 (IntAct/BioGRID) [PMID 19615732]; VAV1 (IntAct/BioGRID) [PMID 28514442]; VRK3 (IntAct) [PMID 17353931]; WSB2 (BioGRID) [PMID 37689310]; ZBTB18 (IntAct) [PMID 35800763]; ZC3H18 (BioGRID) [PMID 29298432]; ZC3HC1 (BioGRID) [PMID 33961781]; ZDHHC19 (BioGRID) [PMID 33961781]; ZNF598 (BioGRID) [PMID 28685749]; ZNRD2 (IntAct/BioGRID) [PMID 17353931]; ZRANB1 (BioGRID) [PMID 35944360]; ZUP1 (BioGRID) [PMID 29563501].